Organism: Saccharomyces cerevisiae S288C
Source: Alliance of Genome Resources disease annotations
Evidence codes: IEA electronic annotation

Associated genes (1):
- MIP1 (DNA-directed DNA polymerase gamma MIP1): implicated via orthology, IEA based on POLG (Hsa)

Disease: mitochondrial DNA depletion syndrome 4B
A mitochondrial DNA depletion syndrome that is characterized by chronic gastrointestinal dysmotility and pseudoobstruction, cachexia, progressive external ophthalmoplegia, axonal sensory ataxic neuropathy, and muscle weakness, and has material basis in autosomal recessive inheritance of compound heterozygous mutation in the mitochondrial DNA polymerase gamma gene (POLG) on chromosome 15q26.
Identifier: DOID:0080123
Synonyms: mitochondrial DNA depletion syndrome 4B (MNGIE type); mitochondrial neurogastrointestinal encephalopathy syndrome, POLG-related; MNGIE, POLG-related; MTDPS4B
Parent terms: is a autosomal recessive disease; is a Mitochondrial DNA Depletion Syndrome, MNGIE Type
